Fibrosis of pancreas
Homo sapiens, DisGeNET, all sources

UMLS: C0267952
Class: Disease or Syndrome

Score 0.1 to 0.3 (19):
- PRPS1 (phosphoribosyl pyrophosphate synthetase 1)
- RPGRIP1L (RPGRIP1 like)
- NPHP3 (nephrocystin 3)
- B9D1 (B9 domain containing 1)
- WDPCP (WD repeat containing planar cell polarity effector)
- TMEM216 (transmembrane protein 216)
- PTRH2 (peptidyl-tRNA hydrolase 2)
- MKS1 (MKS transition zone complex subunit 1)
- DYNC2I1 (dynein 2 intermediate chain 1)
- CEP55 (centrosomal protein 55)
- RPGRIP1 (RPGR interacting protein 1)
- CC2D2A (coiled-coil and C2 domain containing 2A)
- TMEM231 (transmembrane protein 231)
- CSPP1 (centrosome and spindle pole associated protein 1)
- TCTN2 (tectonic family member 2)
- CEP290 (centrosomal protein 290)
- B9D2 (B9 domain containing 2)
- TMEM107 (transmembrane protein 107)
- TMEM67 (transmembrane protein 67)

Score below 0.1, mostly text-mined (53):
- ACE (angiotensin I converting enzyme)
- ADH1B (alcohol dehydrogenase 1B (class I), beta polypeptide)
- AHR (aryl hydrocarbon receptor)
- ALDH2 (aldehyde dehydrogenase 2 family member)
- CALCA (calcitonin related polypeptide alpha)
- COL1A1 (collagen type I alpha 1 chain)
- CRK (CRK proto-oncogene, adaptor protein)
- MAPK14 (mitogen-activated protein kinase 14)
- CCN2 (cellular communication network factor 2)
- CYP2E1 (cytochrome P450 family 2 subfamily E member 1)
- DECR1 (2,4-dienoyl-CoA reductase 1)
- EDN1 (endothelin 1)
- EGF (epidermal growth factor)
- EPHB2 (EPH receptor B2)
- HSPA4 (heat shock protein family A (Hsp70) member 4)
- IL10 (interleukin 10)
- IL13 (interleukin 13)
- SMAD5 (SMAD family member 5)
- MMP14 (matrix metallopeptidase 14)
- NGF (nerve growth factor)
- NTRK1 (neurotrophic receptor tyrosine kinase 1)
- PLA2G2A (phospholipase A2 group IIA)
- MAPK1 (mitogen-activated protein kinase 1)
- MAPK8 (mitogen-activated protein kinase 8)
- PTEN (phosphatase and tensin homolog)
- REN (renin)
- CCL2 (C-C motif chemokine ligand 2)
- TFF1 (trefoil factor 1)
- TGFA (transforming growth factor alpha)
- TGFB1 (transforming growth factor beta 1)
- TGFB1I1 (transforming growth factor beta 1 induced transcript 1)
- TLR4 (toll like receptor 4)
- TXN (thioredoxin)
- AIMP2 (aminoacyl tRNA synthetase complex interacting multifunctional protein 2)
- ARTN (artemin)
- GRAP2 (GRB2 related adaptor protein 2)
- RB1CC1 (RB1 inducible coiled-coil 1)
- PSME3 (proteasome activator subunit 3)
- AHSA1 (activator of HSP90 ATPase activity 1)
- MMRN1 (multimerin 1)
- CELA3B (chymotrypsin like elastase 3B)
- STX12 (syntaxin 12)
- RNF19A (ring finger protein 19A, RBR E3 ubiquitin protein ligase)
- POLDIP2 (DNA polymerase delta interacting protein 2)
- GREM1 (gremlin 1, DAN family BMP antagonist)
- NOX1 (NADPH oxidase 1)
- IL22 (interleukin 22)
- HAMP (hepcidin antimicrobial peptide)
- NLRP3 (NLR family pyrin domain containing 3)
- MIRLET7D (microRNA let-7d)
- MIR148A (microRNA 148a)
- MIR200A (microRNA 200a)
- MIAT (myocardial infarction associated transcript)
